NR1H4 (nuclear receptor subfamily 1 group H member 4)
Homo sapiens, ChEA3 tissue library, skin

Content: genes co-expressed with the factor in samples of this tissue

Co-expressed genes (300):
MTND3P21, AF003529.2, CTC-311G1.2, RP1-90J4.3, RP11-485O14.1, CCND2P1, CRPP1, OR52J2P, RPL31P40, CH507-236L23.5, CRIP1P2, RP11-481L19.3, BRWD1P2, PIEZO1P2, DEFB135, TNP1, MTND1P16, CASR, VDAC1P9, RP5-934G17.6, OR7E87P, RP11-757O6.4, RP11-74K11.1, CTD-2028E8.1, RP11-1166P10.8,
CTB-1I21.2, RP11-566K19.11, VN2R3P, MEIKIN, GPR151, OR6C3, RBPJP2, RP11-757O6.7, TRIM43, FAT1P1, SULT1D1P, RP11-885B4.2, OR10R2, OR9I3P, QRSL1P2, RBPJL, SNRPGP1, RP11-98P2.1, RP1-90J4.2, MTND1P6, AC023347.2, RP11-111G20.3, RP13-395E19.4, OR5K4, SPATA31A6,
CTB-60E11.12, OR4A10P, OR4A41P, PGBP, RP4-551E13.2, RP11-460B17.1, RPL12P45, OR1G1, RP5-967N21.2, MARK2P15, IHH, RP4-657M3.2, AC124944.4, C5orf67, FTLP18, AGXT2, FRG2GP, RP11-164N20.2, AC010141.4, RP11-810P12.6, MTND2P3, MGAT4D, CH17-13I23.2, OR10T2, KRT18P50,
RP11-137P24.5, OR4F7P, OR3A3, TSPY5P, PLA2G12AP2, OR7A3P, MTND1P26, RP11-338C15.2, RP1-127L4.10, DEFB106A, OR7E116P, CCT8L1P, C16orf90, ELOCP30, ACTR3BP6, GXYLT1P6, TSEN15P3, RP4-810F7.1, DUX4L34, RP13-177J6.3, AC087499.7, CEACAMP4, CCR12P, AC127383.1, OR4A47,
CHAT, XXBAC-B562F10.12, UBE2DNL, VWC2L, RP11-486M3.2, CTD-2151A2.3, RP11-38O14.5, RP11-182E14.1, OR4N2, TULP3P1, BTNL3, RP1-139D8.6, GFRA4, RP11-77B22.1, FAM90A8, OR1B1, RP11-131M6.1, RBMY1J, ZNF101P1, SNX18P24, RP11-432M8.11, CUL1P1, OR6C68, FKBP4P7, BP-2171C21.2,
RPS7P2, SLC17A3, OR2F1, BOD1L2, GPR149, OR2AP1, KRT8P42, FCRL4, PAX2, FIGLA, TM4SF5, USP17L6P, GAPDHP52, NLRP2B, AC104698.2, SLC9B1P4, OPTC, WIZP1, ARL2BPP4, HDGFL1, GARIN5B, CYP2AB1P, RP11-107P7.6, C11orf40, GUCY2GP,
PKD2L1, RP11-72K17.1, RP11-577N1.2, OR5AC1, ZNF705CP, FSCB, SPATA31D2P, RAD23BP2, GNAT3, RP11-698E18.1, OR4H12P, OR5AC4P, AC005779.2, CT476828.20, RP11-536C10.19, SERPINA2, CTD-2501O3.2, RP11-160H12.3, PRODH2, ADIG, OR4A2P, LMX1A, RP11-539D10.2, EIF4BP4, RP13-726E6.2,
RESP18, CLUHP8, RP11-776A13.2, VN1R5, DEFB113, ADAM24P, KCNJ9, AC005178.1, RNASE11, ANKRD18DP, IGHVIII-20-2, RP11-44N17.2, OR2T2, RP11-955H22.4, HMGB3P13, DUX4L17, MTND5P4, RP11-505P4.5, SNAPC5P1, MTND1P5, OR51A9P, SLC6A18, RP11-109E12.4, UROC1, HLA-S,
RP11-640A1.4, RP11-503I22.2, RP11-430A19.2, CTD-2027G2.1, SIGLEC21P, AP000567.27, DUX4L33, MTND5P8, RP11-118M12.2, CHMP1AP1, HMGB1P36, OR2B8, FTH1P27, RP11-690C23.5, THAP12P8, RBMXL2, ENO1P2, SUMO2P15, AC103564.6, TEKTL1, RP11-179D22.1, RP11-495P10.4, CEACAM16, IZUMO1R, UQCRBP3,
OR5AC2, OR8A1, FAM27E2, RP11-242C24.3, TRGV9, LY6G6E, CICP18, OR52I1, AFM, RP11-511I11.2, CHIA, RP11-174F8.1, UGT1A9, MTCO1P55, TMIGD1, RTEL1P1, HAO1, OR51C4P, ADAM3B, OTOGL, POLR3KP2, RP11-178H8.3, HTR4, BANF2, RPS3AP35,
AGGF1P10, PTCHD3P2, TARDBPP1, SLC2A2, CICP19, CYP11B1, TEX101, TTR, ABCB1, PLA2G12B, RP11-666A1.4, TRIM53AP, RP11-17M15.2, RTP3, C20orf202, GSTA10P, NAT2, HABP2, PABPC1P13, GLYATL3, ARL2BPP2, OR7E108P, OR4K1, RP11-97O12.3, DOCK11P1,
LYZL6, TRAV25, FTCD, HMGCLL1, ACSM5P1, RP11-719L21.1, SLC7A15P, AC005014.5, OR10AD1, HNF4A, RP11-25D10.2, AC006987.4, DIO1, FAM177A1P1, CR848007.5, DMRTC1B, AC092568.1, ADAM21P1, SEC11B, KRT18P2, RP11-810H18.1, TBXT, HNF1A, CYP2G1P, GSTA2
